ribonucleotide binding
Canis lupus familiaris, Gene Ontology annotations

Binding to a ribonucleotide, any compound consisting of a ribonucleoside that is esterified with (ortho)phosphate or an oligophosphate at any hydroxyl group on the ribose moiety.

Identifier: GO:0032553
Parent terms: is a nucleotide binding; is a carbohydrate derivative binding
Child terms with annotated genes: FMN binding (14); purine ribonucleotide binding (1611); pyrimidine ribonucleotide binding (1)
Aspect: molecular function
Further genes annotated only to more specific terms: 1625
Evidence codes: IEA electronic annotation

Genes annotated directly (1):
- PRIM1 (DNA primase subunit 1): enables, IEA
